Organism: Homo sapiens
Source: miEAA, miRTarBase mature

microRNAs (2):
hsa-miR-192-5p, hsa-miR-215-5p

microRNA set: EXTL2
